mesoderm
Danio rerio, ZFIN single-gene phenotypes, by affected structure or process

Identifier: ZFA:0000041
Parent terms: is a anatomical entity; is a primary germ layer
Child terms with annotated genes: ventral mesoderm (4); lateral plate mesoderm (122); paraxial mesoderm (60); presumptive cephalic mesoderm (1); lateral mesoderm (26); axial mesoderm (58); intermediate mesoderm (6); mesoderm pelvic fin bud (1); pharyngeal mesoderm (4); posterior lateral mesoderm (14); posterior lateral plate mesoderm (19); cephalic mesoderm (1); mesodermal cell (12)
Aspect: zebrafish anatomy

Genes whose perturbation gives this phenotype (32):
- atp6ap1b (ATPase H+ transporting accessory protein 1b): (right side mislocalised) WT + MO1-atp6ap1b ZDB-PUB-150809-1; (mislocalised) WT + MO1-atp6ap1b ZDB-PUB-150809-1
- bptf (bromodomain PHD finger transcription factor): (ventro-lateral region decreased amount) w25Tg + MO2-bptf + MO3-bptf ZDB-PUB-150605-3
- brd2a (bromodomain containing 2a): (disorganized) AB + MO3-brd2a ZDB-PUB-170528-4
- cdx4 (caudal type homeobox 4): (posterior region increased distribution) cdx4<hi2188aTg/hi2188aTg> ZDB-PUB-150904-2; (posterior region spatial pattern) cdx4<hi2188aTg/hi2188aTg> ZDB-PUB-150904-2
- cftr (CF transmembrane conductance regulator): (decreased amount) AB + MO2-cftr ZDB-PUB-180223-25; (decreased amount) cftr<scu102/+> ZDB-PUB-180223-25; (decreased distribution) cftr<scu102/scu102> (AB) ZDB-PUB-201020-34
- cicb (capicua transcriptional repressor b): (increased amount) TU + MO1-cicb ZDB-PUB-140101-31
- dcaf1 (ddb1 and cul4 associated factor 1): (malformed) WT + MO1-dcaf1 ZDB-PUB-190712-9
- efnb1 (ephrin B1): (apical junction complex mislocalised) WT + MO2-efnb1 + MO3-efnb1 ZDB-PUB-161110-11
- ephb3b (eph receptor B3b): (apical junction complex mislocalised) WT + MO1-ephb3b + MO2-ephb3b ZDB-PUB-161110-11
- etv6 (ETS variant transcription factor 6): (increased amount) WT + MO2-etv6 ZDB-PUB-141005-5; (increased amount) WT + MO1-etv6 ZDB-PUB-141005-5
- foxo1a (forkhead box O1 a): (decreased amount) pd24Tg + MO3-foxo1a ZDB-PUB-170105-5; (decreased amount) pd24Tg + MO2-foxo1a ZDB-PUB-170105-5
- grk3 (G protein-coupled receptor kinase 3): (decreased amount) grk3<i283/i283> ZDB-PUB-160427-5
- ift88 (intraflagellar transport 88 homolog): (cilium aplastic) ift88<tz288/tz288> ZDB-PUB-131108-24
- mmp21 (matrix metallopeptidase 21): (mislocalised) WT + MO4-mmp21 ZDB-PUB-151003-2
- net1 (neuroepithelial cell transforming 1): (decreased amount) TU + MO1-net1 ZDB-PUB-170806-6
- piwil2 (piwi-like RNA-mediated gene silencing 2): (decreased distribution) AB + MO1-piwil2 ZDB-PUB-110609-33
- pkd2 (polycystic kidney disease 2): (mislocalised) hsc5Tg + MO6-pkd2 ZDB-PUB-180807-6
- prdm5 (PR domain containing 5): (cellular motility) TU + MO2-prdm5 ZDB-PUB-090204-19
- rcor1 (REST corepressor 1): (decreased amount) rcor1<sbu54/sbu54> ZDB-PUB-190714-6
- rpl22l1 (ribosomal protein L22-like 1): (absent) WT + MO2-rpl22l1 ZDB-PUB-171204-53
- slc25a25b (solute carrier family 25 member 25b): (mislocalised) WT + MO1-slc25a25b ZDB-PUB-180807-6
- smad2 (SMAD family member 2): (absent) WT + MO4-smad2 ZDB-PUB-171204-53
- smad7 (SMAD family member 7): (hypoplastic) AB + MO1-smad7 ZDB-PUB-111129-35
- smarca1 (SNF2 related chromatin remodeling ATPase 1): (decreased amount) TU + MO1-smarca1 ZDB-PUB-140101-31
- sox17 (SRY-box transcription factor 17): (anterior side decreased amount) WT + MO4-sox17 ZDB-PUB-110713-14
- sox32 (SRY-box transcription factor 32): (apical junction complex mislocalised) sox32<ta56/ta56> ZDB-PUB-161110-11
- tbx16 (T-box transcription factor 16): (decreased amount) WT + MO1-tbx16 + MO2-tbx16 ZDB-PUB-140428-1; (morphology) WT + MO1-tbx16 + MO2-tbx16 ZDB-PUB-110503-11
- tdgf1 (teratocarcinoma-derived growth factor 1): (morphology) tdgf1<tz257/tz257> ZDB-PUB-070122-31; (morphology) tdgf1<m134/m134>; kca66Tg ZDB-PUB-150226-8; (aplastic) tdgf1<tz257/tz257> ZDB-PUB-070820-1
- usp4 (ubiquitin specific peptidase 4): (decreased amount) AB + MO3-usp4 ZDB-PUB-170505-9; (decreased amount) AB + MO2-usp4 ZDB-PUB-170505-9
- wnt8a (wingless-type MMTV integration site family, member 8a): (posterior region increased length) WT + MO7-wnt8a ZDB-PUB-140210-26
- zdhhc13 (zDHHC palmitoyltransferase 13): (dorsal region increased distribution) AB + MO1-zdhhc13 ZDB-PUB-140513-202; (dorsal region increased distribution) AB + MO2-zdhhc13 ZDB-PUB-140513-202
- zeb1a (zinc finger E-box binding homeobox 1a): (decreased amount) pd24Tg + MO2-zeb1a ZDB-PUB-170105-5; (decreased amount) pd24Tg + MO3-zeb1a ZDB-PUB-170105-5

Further genes annotated to more specific terms (221):
abcc4, acvr1l, adsl, adtrp1, ajuba, akap12b, aldh1a2, amotl2a, antxr2a, apela, apln, aplnra, aplnrb, arl13b, arpin, atf3, atr, axin1, bcl2l16, birc5a, birc5b, bmp2b, bmp4, bmp7a, cacna1db,
cap1, carmil3, cc2d1a, ccdc32, cdh1, cdh15, cdh2, cdkn1ca, cdon, cdx1b, cenpf, cep162, cfap53, cfl1, chrd, churc1, cirop, clec14a, clocka, cnpy1, cntrob, coasy, cspg4, cthrc1a, ctnnb2,
ctnnd1, ctsba, cygb1, cygb2, dand5, def6a, desi2, dharma, diaph2, disc1, dkk1b, dmrt2a, dnaaf11, dnah10, dnhd1, dns, doc, dre-mir-462, dre-mir-731, drl, dyrk3, eaf1, eaf2, elp3, ephb4b,
etsrp, etv5a, f11r.1, fer, fev, fgf8a, fibinb, foxa3, foxc1a, foxh1, fsd1, furina, galnt11, gata5, gdf3, gfi1aa, gli2a, gon4lb, gpc4, gpr161b, greb1, hand2, hdac1, hey2, hoxd4a,
ift38, ipo8, isl2a, isl2b, itga5, itgb1b, itpr1b, jam2a, jam3b, kdm1a, kics2, klf17, klf8, lamb1a, lbx2, lef1, lft1, llgl2, lpin1a, lrrc15, ltbp3, lurap1, mapk10, mapk8b, mapk9,
mapkap1, marchf5, mastl, mcamb, mcm2, mcm7, mcu, mespbb, mib1, msgn1, myf5, myo1d, myo1g, ndr1, ndr2, nhsl1b, nkx2-5, nme3, noto, npas4l, npc1, numb, osr1, pacrg, pard6gb,
pbx4, pdgfra, pdlim7, pkd1l1, plcb2, pnrc2, ppp1r12a, prickle1a, prr7, prrx1a, ptk2ab, qkia, rangrf, rap1b, rigi, ripply1, rnf115a, rock2b, rp2, s1pr1, s1pr2, sbds, scube1, sdc2, septin15,
setdb2, shha, shox, slc12a2, smad5, smarcc1a, smo, snai1a, snai1b, socs1a, socs4, spaw, spint2, stag1a, stag2b, swap70b, szl, taf3, tal1, tax1bp3, tbpl2, tbx1, tbx20, tbx4, tbx6,
tbxta, tctn2, tdp2b, tekt1, tmem88a, tnpo1, trip11, tsc1a, ube2d2, ube2ib, vangl2, vsx1, wnt11f2, wnt2ba, wnt5b, wnt9b, wt1a, wtip, zbtb4, zeb2a, znf703
